Gene set: Pemphigus Vulgaris
Species: Homo sapiens
Database: Enrichr library DisGeNET
Set type: genes associated with a disease
Resource: https://www.disgenet.org

Genes (61):
- ACACA (acetyl-CoA carboxylase alpha)
- AHSA1 (activator of HSP90 ATPase activity 1)
- AIMP2 (aminoacyl tRNA synthetase complex interacting multifunctional protein 2)
- BMS1 (BMS1 ribosome biogenesis factor)
- C3 (complement C3)
- CD28 (CD28 molecule)
- CDH1 (cadherin 1)
- CDK2 (cyclin dependent kinase 2)
- COL17A1 (collagen type XVII alpha 1 chain)
- CRK (CRK proto-oncogene, adaptor protein)
- DNMT1 (DNA methyltransferase 1)
- DSG1 (desmoglein 1)
- DSG3 (desmoglein 3)
- DSG4 (desmoglein 4)
- DSP (desmoplakin)
- DST (dystonin)
- EGFR (epidermal growth factor receptor)
- EZH2 (enhancer of zeste 2 polycomb repressive complex 2 subunit)
- FCGRT (Fc gamma receptor and transporter)
- GEM (GTP binding protein overexpressed in skeletal muscle)
- GJA8 (gap junction protein alpha 8)
- GRAP2 (GRB2 related adaptor protein 2)
- HDAC2 (histone deacetylase 2)
- HLA-A (major histocompatibility complex, class I, A)
- HLA-B (major histocompatibility complex, class I, B)
- HLA-C (major histocompatibility complex, class I, C)
- HLA-DRB1 (major histocompatibility complex, class II, DR beta 1)
- HSP90AA1 (heat shock protein 90 alpha family class A member 1)
- IGHG3 (immunoglobulin heavy constant gamma 3 (G3m marker))
- IL10 (interleukin 10)
- IL1RN (interleukin 1 receptor antagonist)
- IL4 (interleukin 4)
- IL6 (interleukin 6)
- INS (insulin)
- KIR3DL1 (killer cell immunoglobulin like receptor, three Ig domains and long cytoplasmic tail 1)
- MAPK1 (mitogen-activated protein kinase 1)
- MAPK14 (mitogen-activated protein kinase 14)
- MAPK8 (mitogen-activated protein kinase 8)
- MAPKAPK2 (MAPK activated protein kinase 2)
- MBD3 (methyl-CpG binding domain protein 3)
- MIF (macrophage migration inhibitory factor)
- MMP9 (matrix metallopeptidase 9)
- PKP3 (plakophilin 3)
- PLAU (plasminogen activator, urokinase)
- PLG (plasminogen)
- POLDIP2 (DNA polymerase delta interacting protein 2)
- PRKCA (protein kinase C alpha)
- PTPN22 (protein tyrosine phosphatase non-receptor type 22)
- RACK1 (receptor for activated C kinase 1)
- RBM45 (RNA binding motif protein 45)
- RNF19A (ring finger protein 19A, RBR E3 ubiquitin protein ligase)
- SERPINB2 (serpin family B member 2)
- SLC3A2 (solute carrier family 3 member 2)
- SNRNP70 (small nuclear ribonucleoprotein U1 subunit 70)
- SPAG16 (sperm associated antigen 16)
- ST18 (ST18 C2H2C-type zinc finger transcription factor)
- SUV39H1 (SUV39H1 histone lysine methyltransferase)
- SUV39H2 (SUV39H2 histone lysine methyltransferase)
- TNF (tumor necrosis factor)
- TNFRSF9 (TNF receptor superfamily member 9)
- ZEB2 (zinc finger E-box binding homeobox 2)
